Organism: Homo sapiens
Source: Probes & Drugs

Targets (5):
- ALDH1A1 (aldehyde dehydrogenase 1 family member A1): biochemical pActivity 4.4
- RORC (RAR related orphan receptor C): biochemical pActivity 5.1
- LMNA (lamin A/C): biochemical pActivity 4.65
- GBA1 (glucosylceramidase beta 1): biochemical pActivity 5.65
- HTT (huntingtin): biochemical pActivity 4.95

Compound: PD232421
